Relations of Homo sapiens SKA2 in MSigDB transcription factor motif sets, through Pathway Commons

SKA2 has its expression controlled by ALX1; DDIT3; HMGA1; HOXA9; LEF1; MEIS1; MYOD1; MYOG; NR1H3; PCBP1; POU1F1; REPIN1; RXRB; SP1; STAT1; STAT6; TRAF4.